GO term: adenylate cyclase-inhibiting G protein-coupled receptor signaling pathway
Species: Saccharomyces cerevisiae S288C
Database: Gene Ontology annotations
Description: A G protein-coupled receptor signaling pathway in which the signal is transmitted via the inhibition of adenylyl cyclase activity and a subsequent decrease in the intracellular concentration of cyclic AMP (cAMP).
Identifier: GO:0007193
Synonyms: adenylate cyclase-inhibiting GPCR signaling pathway; G protein signaling, adenylate cyclase inhibiting pathway; G protein signaling, adenylyl cyclase inhibiting pathway; G protein signalling, adenylate cyclase inhibiting pathway; G protein signalling, adenylyl cyclase inhibiting pathway; G-protein signaling, adenylate cyclase inhibiting pathway
Parent terms: is a adenylate cyclase-modulating G protein-coupled receptor signaling pathway
Aspect: biological process
Evidence codes: IEA electronic annotation; IMP mutant phenotype

Genes annotated directly (2):
- IRA1 (GTPase-activating protein IRA1): involved in, IMP PMID:2540426; IEA
- IRA2 (Ras GTPase activating protein IRA2): involved in, IMP PMID:15629464; IMP PMID:2164637; IEA
